# positive regulation of pre-miRNA processing (GO:2000633)

Organism: Homo sapiens
Source: miEAA, GO Annotations indirect mature

microRNAs (62):
hsa-miR-652-3p hsa-miR-4738-3p hsa-miR-8067 hsa-miR-5700 hsa-miR-3922-5p hsa-miR-132-3p hsa-miR-6722-5p hsa-miR-374a-5p hsa-miR-548j-3p hsa-miR-4650-3p hsa-miR-153-3p hsa-miR-4729 hsa-miR-6887-5p hsa-miR-510-3p hsa-miR-379-5p hsa-miR-197-3p hsa-miR-323a-3p hsa-miR-590-3p hsa-miR-4775 hsa-miR-548aq-3p hsa-miR-6809-3p hsa-miR-30e-3p hsa-miR-6845-3p hsa-miR-548aj-3p hsa-miR-548ae-3p
hsa-miR-4447 hsa-miR-4647 hsa-miR-4753-5p hsa-miR-15a-3p hsa-miR-6833-3p hsa-miR-1237-5p hsa-miR-548x-3p hsa-miR-4472 hsa-miR-6885-5p hsa-miR-212-3p hsa-miR-4451 hsa-miR-3529-5p hsa-miR-4768-5p hsa-miR-4426 hsa-miR-374b-5p hsa-miR-548am-3p hsa-miR-6795-5p hsa-miR-328-5p hsa-miR-2115-3p hsa-miR-183-5p hsa-miR-4662b hsa-miR-4786-5p hsa-miR-885-3p hsa-miR-4488 hsa-miR-548ah-3p
hsa-miR-5582-3p hsa-miR-202-5p hsa-miR-92a-2-5p hsa-miR-6873-3p hsa-miR-17-5p hsa-miR-4697-5p hsa-miR-4446-5p hsa-miR-194-5p hsa-miR-548g-3p hsa-miR-7109-5p hsa-let-7e-5p hsa-miR-455-5p
